glycerophosphocholine phosphodiesterase activity
Rattus norvegicus, Gene Ontology annotations

Catalysis of the reaction: H2O + L-1-glycero-3-phosphocholine = glycerol-3-phosphate + choline.

Identifier: GO:0047389
Parent terms: is a phosphoric diester hydrolase activity
Aspect: molecular function
Evidence codes: IBA biological aspect of ancestor; IEA electronic annotation; ISO sequence orthology

Genes annotated directly (2):
- Gdpd5 (glycerophosphodiester phosphodiesterase domain containing 5): enables, ISO
- Gpcpd1 (glycerophosphocholine phosphodiesterase 1): enables, IEA; IBA; ISO
